mitogen-activated protein kinase binding
Xenopus tropicalis, Gene Ontology annotations

Binding to a mitogen-activated protein kinase.

Identifier: GO:0051019
Synonyms: MAP kinase binding; MAPK binding
Parent terms: is a protein kinase binding
Aspect: molecular function
Evidence codes: IBA biological aspect of ancestor

Genes annotated directly (2):
- ppm1d (protein phosphatase, Mg2+/Mn2+ dependent 1D): enables, IBA
- tnip1 (TNFAIP3 interacting protein 1): enables, IBA
